microRNA set: rno05200 Pathways in cancer
Species: Rattus norvegicus
Database: miEAA, miRWalk Pathways mature

microRNAs (43):
- rno-miR-290
- rno-miR-214-3p
- rno-miR-1-3p
- rno-miR-222-3p
- rno-miR-99a-5p
- rno-miR-182
- rno-miR-30c-5p
- rno-miR-331-3p
- rno-miR-30a-5p
- rno-miR-378a-3p
- rno-miR-34a-5p
- rno-miR-133a-3p
- rno-miR-23b-3p
- rno-miR-15a-5p
- rno-miR-221-3p
- rno-miR-494-3p
- rno-miR-27a-3p
- rno-miR-16-5p
- rno-miR-320-3p
- rno-miR-664-3p
- rno-miR-338-3p
- rno-miR-96-5p
- rno-miR-208a-3p
- rno-miR-292-5p
- rno-miR-27b-3p
- rno-miR-146a-5p
- rno-miR-133b-3p
- rno-miR-18a-5p
- rno-miR-125a-5p
- rno-miR-30d-5p
- rno-miR-322-5p
- rno-miR-21-5p
- rno-miR-132-3p
- rno-miR-124-3p
- rno-miR-29a-3p
- rno-miR-15b-5p
- rno-miR-30b-5p
- rno-miR-206-3p
- rno-miR-384-5p
- rno-miR-9a-5p
- rno-miR-29b-3p
- rno-miR-30e-5p
- rno-let-7a-5p
